SNU-398
Homo sapiens, Harmonizome dataset Klijn et al., Nat. Biotechnol., 2015 Cell Line Gene Expression Profiles

Set type: cell line
Association: gene-cell line associations by differential expression of gene across cell lines
Measurement: gene expression by RNA-seq

High expression (1330):
LOC730183 SRCAP SPRN HNRNPH3 CCDC142 RNF40 AXIN2 DOHH GATAD2A ROCK1 ATXN2L SPNS1 DDX46 FAM171B SPATA2L SETD1A PDCD11 SSBP4 EIF3A TUFM MIR1281 ISYNA1 SH3GL1 FBXL19 RBM19
FBXO43 ZNF239 NDUFB8 EP300 ANKRD28 CACTIN-AS1 FUS POLR1A ZC3H18 ZNF629 UPF1 ZNF37A CACTIN ZNF248 KANSL3 CERS1 SAFB2 SLC17A7 FANCC PNPLA6 SOX12 ING5 XRCC3 LOC100289097 FBXL19-AS1
KMT2D TPGS1 SHLD2 MARK3 SIX5 HECTD2 AKAP8L PRRC2A CDC34 CDC14B CCDC86 XPO1 TIAL1 LRP3 CCDC102A ZNF668 DHX38 CHERP PPRC1 PTBP1 GNAI1 CEP112 OXR1 HOMER1 LHX4
SPECC1L MIER2 SLF2 GIGYF2 CA11 NAB2 DOCK1 TSPYL1 FKBP8 MTG1 PRR14 GALNS USP34 BRAT1 SLC35A4 ZSWIM8 BRD4 AP5B1 FERMT2 ZC3H14 WASHC2C FBRS DHX37 ZNF503 MFSD11
DHX30 GBF1 ZNF696 SH2B1 C20orf96 PCM1 GDF1 SNRNP70 RGS9BP ZNF354A HMOX1 RBM20 DDX23 ZSWIM8-AS1 NFAT5 LZTS2 BOLA3-DT RCC1L STK11IP SNRPB SLC38A12 FLVCR1-DT VARS1 VARS2 ZWINT
PIAS4 HELLS ZNF142 TMEM41B ARL16 KAT6B PDF SLC29A2 HSD17B14 PLEKHG2 SMYD5 NAV3 PRX DCAF5 AMDHD1 SYMPK EDC4 DOCK3 CYB5B DAB2 U2AF2 CBX8 VRK2 CNNM2 WTIP
GGA3 NAA40 NUDT14 CCDC157 SNORD56 ATP13A1 NPM3 FLCN ARMC6 CAD MIR1915HG PCED1A HDGFL2 PNN SKIDA1 PCGF1 ZCCHC3 ZNF608 SCARNA12 SIN3B RNF123 BRD2 EXOC2 TEDC1 GLI1
YAF2 YY1 DCTN1 PHF6 SMC3 SPG7 STXBP4 BMPR1A FAAP24 COG8 CYP2D6 TSSK6 ZNF335 FANCL ADAT3 LRP4-AS1 DNAJC9-AS1 WIZ MIR658 CDK10 SLIT2 EXOC7 PPP2R2D SUGP2 ZFYVE26
STARD4 PTPN23 LRP4 ZNF234 COX20 COL5A2 MIR4690 RARB PRR19 TUBGCP2 PPP1R9B CNNM3 NCOR1 INO80E C19orf44 PACS2 MAML1 ZNF778 CBARP ACIN1 SBNO1 DND1 ABI2 UNK STRADA
ARIH2 NEURL2 GLT8D2 CTU2 ACTR1A DGKH HIF1AN SAMD8 OTX1 TWNK SAFB BMS1 MACROH2A2 GNPNAT1 SMG9 RRBP1 CACNA1G KPNB1 LHB TRAPPC6B PTCH1 AUP1 SEPTIN2 TENT5A NANP
ZNF205 NCAPH LOC100507346 MIR4721 LOC732360 TDG ZFP41 GPER1 EXOSC4 COIL ZACN PHLDB3 TMEM266 ZNF205-AS1 FAM193A USP39 FOXK2 ZNF2 PEPD CSPG5 ZNF45 VDAC2 ALKBH5 PPP4R3A TMEM150A
SLC36A1 SMCR8 APEX1 FBXO44 POLRMT NUCLEOLIN D2HGDH DNAJB2 BSG TRMT61A BCCIP USP22 SRRT MEIS2 SERTAD1 LOC100507547 CNOT3 GPR137 ODAD3 TRPS1 AKAP8 TOP3A RAF1 SEC23IP EMC3-AS1
CLTC MSS51 PBLD MBD6 TATDN2 MAGI2 TBKBP1 RING1 TONSL DLX2 SFSWAP ZNF689 YJEFN3 ZC3H15 HIRA LOC100287808 DESI2 CFAP418 EIF2B4 CSNK1D ALDH7A1 MMS19 IFIH1 TOP3B GFOD2
RFTN2 ARIH2OS SEMA3A LOC645405 RNASEH1-DT BCKDHB SLC66A1 CRTC1 DBN1 PCLO AMPD2 MAP3K12 HNRNPU RPS19BP1 PCBP1 MRFAP1 SDCBP2-AS1 COPS7B ITPA KLHL17 DDX49 ATXN7L2 HEATR6 ASPNAT ATG4B
TAOK2 BTRC FBXO31 POLL CABIN1 RECQL4 JMJD1C-AS1 PGAP6 CCT7 IQCE ZNF8 HNRNPL SLC9A5 TEX261 NOLC1 ZC3H4 RPP14 SNORD86 ZNF624 POFUT4 BANP TRIP12 MRPS5 HEATR3 GPS1
PDE4A FZR1 EPCIP-AS1 RTCB IPO4 ARHGAP39 PCGF6 HNRNPA1 FAM53B ZNF595 HCFC1 PCOTH DNAH7 GRWD1 SCRIB MIR4442 SLC7A6 PDGFC ZCCHC14 DMWD RGS5 SLC30A3 E2F6 ZNF628 CMTM1
POLG2 PSMC5 TMUB1 MTA1 TEN1-CDK3 PRRT2 FUT2BP DNM3 MIR4745 UROS NELFA LOC100630918 UHRF1 KCNIP2 MDN1 MBLAC1 FASN THADA SPAG9 LDB1 GPR75 KLHDC4 ANGEL1 BAP1 INTS8
NOL11 GASK1B VPS16 VPS4A JRK OGG1 USP32 APC2 DUSP6 BAIAP2-DT ZBTB17 PANK4 KHSRP HSP90AA1 TAF5 SNTA1 CLCN6 CCNK IP6K1 CLASRP CHRAC1 PLCD4 LOC646214 TARBP2 CAND2
CCDC137 BPTF ZSCAN5A TRIM65 PLPPR3 RIPK1 LETM1 FHOD1 CRY1 ALS2 CCDC171 BOP1 DDX21 RTN4R CPSF1 DGCR8 MCOLN1 TRIM41 KCNIP2-AS1 RNASEH2C TBC1D32 SETD5 ZFR2 CPSF7 DICER1
ELAC2 COX10 SPRY2 REV1 SLC35G1 KIFC2 CIC HNRNPA0 NFKBIB RABEP2 MTA2 NPPA-AS1 CCDC9 CIAO1 CASKIN2 LYSET TIMCC MINDY2 SLC30A4 HNRNPH1 FREY1 SIX1 PTCD3 PAFAH1B3 ZNF341
PRPSAP1 TEN1 ABCA11P POMGNT2 TMEM11 LHX4-AS1 IGF2BP1 NAT14 CIBAR1 TGIF2 BRPF1 STRA13 ZFP36L1 ZNF276 CTRL SARS2 MIR636 NRSN2 TERT MVD KREMEN2 PHB1 CTBP1-AS PNKP STRN
GPATCH3 FEM1A NUDT13 ZNF143 FBXL12 ZNF219 NEURL4 SLC6A16 SNAI3-AS1 CHD8 STK36 BRPF3 CBX2 SNRNP200 SPRED2 LRRC27 FTSJ3 LRWD1 SPATA33 PSMF1 CENPO PCBP1-AS1 EID2 SUGP1 TOMM40L
MRPL45P2 MON1B C1QTNF9B TAF1C ARL3 GNG13 ARID5B PLEKHA5 SNORD57 MAPK7 TMCO6 KCTD15 ATP6V1C1 EEF2 EGR1 ENTPD1 ABCC10 ALKBH4 METAP1D CAPN7 IDH3B CDH24 LOC100288123 PSTK WAPL
CCDC106 GAPDHS GPR135 TNK2-AS1 CPSF2 SIRT7 PAPOLA WASHC2A LLGL1 NR1I3 CAPN10 HMGXB3 MT-ND5 POMT2 PAN3-AS1 SF3B1 TCERG1 SRSF9 TFAM MGME1 KMT2B TRMT2A ZBTB37 CCDC97 SMO
NFU1 FGFBP3 TADA3 GTF2A1 KRAS PGS1 SLC38A7 C8orf82 ABRAXAS2 CHAF1A ARL13B AHCTF1 HNRNPM PCIF1 IP6K2 PRRT1 LOC100506235 RNF25 INO80D ARID1A PRCC LRRC24 CBX6 LINC00662 LOC100507395
FLII WDR55 TCF7 PUF60 ZNF354B LINC01140 C10orf88 LRFN1 SENP6 EME2 RHBDD3 CUL7 LINC01126 ZNF865 THAP11 PHLPP2 LZTR1 PRKCSH CDC7 TBX1 SUPT5H SF1 RAD54L2 SPHK2 BICRA
DLG4 STRIP1 SRP68 ACTR2 SLC35E3 CNTROB WDR75 H1-0 MCM3AP DELE1 ANKRD34A TJAP1 TBC1D12 IL17RA MARVELD1 UBTF SLC7A11-AS1 KXD1 GORASP1 PARP2 HIC2 ERF DOT1L SMARCB1 BORCS8
FAM53C ID2 C22orf39 ZNF692 ACP4 REXO1 PIN1 WDR20 CTBP1 COMMD5 POLD1 AFG3L1P SLC29A4 FANCA ZNF561 POLE MOAP1 DTX3 JMJD1C PHF1 MC1R PRDM10-DT PRDX5 PPM1G GAREM2
ATP6V0D1 TBC1D10B SZRD1 SANBR COQ8B EHMT2 FLVCR2 ANXA1 LRRC14 POLR2A DNAI7 SMG5 RNF166 MIEF1 PROSER3 JPH3 UTP18 TMEM59L PPP1R16A RND2 PPARGC1B MTHFR AKT1S1 MCM9 CDK11A
TGFBRAP1 TSLIG2 MATK EGLN2 SIAH1 CCDC40 SIX4 ANKRD24 FBXL14 TMEM94 LOC100289511 ZNF771 UBR5 EIF4EBP2 FBXL6 FNIP1 DPCD DACT3 SLC61A1 ARHGAP19-SLIT1 BCL2L2-PABPN1 CCDC88A SNORD1C CEP89 GMEB2
DDX55 SAYSD1 NCKAP5L ERICH6 ESS2 PAPSS1 TUBD1 FBRSL1 CD320 GPATCH1 GPR153 MON1A SLC52A2 DHCR7 EIF1B DHRS12 SF3A1 MTO1 PABPN1 H3C10 BAG6 STRN3 TNFRSF19 OTUB1 UBE3D
PLCG1 ARID3B TRMT1 LMNB2 PRR22 GPR137C ZNF286A ABCF1 PLAGL2 PHF21A VPS13B DNAJC9 DYNC1H1 REEP2 CDK3 UBXN6 TXNRD2 MCM5 LOC642361 HSF1 PRP4K ARHGAP19 CDAN1 NPAS1 ASPSCR1
ZIC2 LAMA2 GTF3C2 PTMS ANKHD1 SYNGAP1 POTEKP NOP2 AP3D1 WWC2 CREM CC2D2A CUEDC2 KLC3 TAS2R5 STK32C APBB3 ZNF768 NCR3LG1 BRF1 SART3 PBX2 TMEM131 NYAP1 KCTD7
TLL2 DDHD1 TTLL3 ZNF48 ANKHD1-EIF4EBP3 CC2D2B WASH2P PPP4C HGS MIR943 ITGAV SLC5A6 FAM168A MED28 PRDM10 TSSK4 VGLL4 SLC23A2 C1D OTUD3 INPPL1 TAF6 SIPA1 MARCHF5 LOC113230
SAR1A PPIL2 BEND3P3 HEATR5B HELZ KLC1 HTT ZNF286B SETD1B STIM2 RBM25 ZNF20 RANGAP1 TCF25 GNL1 CIAPIN1 LSM14A FBXO11 AP1M1 LOC100130027 DUSP3 IBA57 NPRL3 LTBP4 NME4
MTUS1 BTBD7 CHST7 GAS2L1 MIR1292 H2BC11 PPP1R3E UTP20 LRPPRC DCAF16 HS1BP3 NOP56 SNORD88B SLC25A41 PIDD1 POM121C NHEJ1 ROBO1 SNORA71C LINC02878 MED12L SUSD5 PITPNB TRAPPC2L RPTOR
ADISSP PHAX NR2F1 TBX21 ANKRD54 CLDN15 RBM5-AS1 FIZ1 ARID1B MIR1254-1 CEP131 WDR62 EFR3B LOC399815 ATP6V0E2-AS1 ZNF775 CCT4 C11orf16 HMGN3-AS1 PRKACB MSANTD2 ZNF74 USP19 ZNF37BP ZFP91-CNTF
DDX17 TIGD6 SMARCD1 ZFHX2 BUB3 PHF13 WBP11P1 MIR324 SLC5A3 QRICH1 NEU1 LOC100131691 EEF1A1 BIRC5 MAMSTR SPRED1 GPR155 SEC24C ZC3H12B TET1 KCTD2 HSPA4 SLC38A2 PEX2 PLAC8L1
MZF1 SEMA6C LAG3 APRT PROS1 RHBDL1 LOC100506753 ANKRD9 MCM8 BAZ2A LOC100505991 CRKL NOC3L POC1B ULK3 TEX22 DDX41 TADA2B TSEN54 DLGAP3 GAA LARP1 RPIA DDB1 KIF28P
KIF5A LOC646471 SCRN2 TUSC2 ADO MIR1306 MIR3940 LY6G5B RBFOX3 MRPS7 CYTH3 ZNF598 TOB2 RBM28 THUMPD3 UBR4 ISOC1 H2BC5 SAE1 ZNF580 CCDC12 BMI1 ANKRD11 ANAPC7 PRR3
FAM53A ZNF514 HABP4 RRP12 WDR11 SFXN5 CCDC102B SUOX DIDO1 CHD2 LOC100134091 PDRG1 TIMELESS SMARCC2 PPFIA3 FAM222A SH2D5 RAPGEF6 ZBTB40 PPP1R10 ATP2A1 ZNF638-IT1 RFNG UBE2O LRIG2
SLC26A11 ING2 SSRP1 ABHD14A PSMC1 ZNF852 C2orf68 SNX27 PPIC ARF3 SPOP FRG1BP ID2-AS1 GLI4 PDCL3 LINC02693 VPS9D1 DENND2B AKT2 PNO1 LOC730098 DGCR6L CDC14A USP5 LRRC20
PSMB5 KAT5 VPS26B CCAR2 RANBP1 XPO5 ZNF707 LOC100653247 LOC100507577 RAPSN GTF3C2-AS1 PUSL1 CD2BP2 DHX15 TIMM44 DDX19A SNPH XRCC6 TRAF3 KCNJ14 HTRA2 RTKN2 SPIRE2 UNC13A TARDBP
SUPT16H SIRT1 KCNN1 MOGS GCGR UAP1L1 GTF2I NDST2 FAM151B GLRX3 NUP85 CYC1 ZNF512B LOC100507437 CDC42BPB ANKRD13B MKI67 ZNF714 BCL2L12 TEPSIN PRMT5 TCF7L1 LINC01311 RFLNB PPT2-EGFL8
INCENP CHMP1A TAF2 PTPN21 ITGA2B CENPT ACOT2 CTSA ARL4A EIF3C DYNC1LI2 RPL41 ERCC1 DVL3 TMEM88 ADD3-AS1 STARD4-AS1 MICA NEO1 SPHK1 CCAR1 BRD8 NPPA DYNC2H1 LRFN3
VASH1 PRADC1 ATF2 WDR6 VSIG10L HOXC6 H2AC11 PRKD3 METTL23 C1QL4 UBOX5 DLX1 LOC439994 DENND10 ABHD17A LINC00999 SIK3 ZDHHC16 TTYH1 ACAP3 LINC01816 TAF8 CHRNA3 NCDN SHANK3
GNAT2 SEMA3F-AS1 OSR2 LOC90784 SLC7A6OS ADGRL1 LAMB2 TMEM145 ALKBH8 NUP62 IGF2BP2 RPS6KB1 EIF3J-DT FAM24B-CUZD1 ZNF664 NIP7 TRRAP FAM171A2 TPR HIPK1 SLC25A13 MED9 NDUFA13 QTMAN RERE
MAZ ROCK2 MEGF11 MICU1 DMC1 BTAF1 BATF3 PRPF38B ZNF444 AP5Z1 WBP1L DNAAF2 KPNA5 IMMT THAP7 ALYREF SLX4 PSMD6-AS2 DPF2 TERF2 POLR3A INPP4A RAB4B-EGLN2 TGFB3 COMMD3-BMI1
BRSK2 H4C8 CSRP2 DNPH1 TEAD4 PGAM1 HDLBP PTOV1 SEPT5-GP1BB MRPS16 PI4KB EML4 EGR2 GPR162 SEPTIN5 PNMA1 WNK1 AGAP6 PARG RFX1 MAPK8IP2 CCNY FBXO17 PPT2 RBM5
TTC28-AS1 ZNF777 PPP4R3B AMIGO3 HDHD5 TAF6L PAXIP1 UNC119B ACSF3 GXYLT1 NR6A1 MTF2 PPP4R4 UCKL1-AS1 TSGA13 RNF126 ADAM11 H2AC13 DPP9 LIN7B GCN1 STAMBP HECTD4 FLJ41757 CCHCR1
TTLL4 SLC26A10P SAT2 TMEM151B ZNF837 CDK5 ZNF445 LOC100506469 MEX3B VPS33A TECPR2 TTC8 GON7 ECHS1 CRIPAK LIPA TMTC2 NOL9 PASK OGFOD2 APPBP2 KIF17 DNA2 RNF26 MAU2
P2RY11 HSD11B1L PRICKLE4 MT-TL1 GPATCH4 TMPO-AS1 ZGPAT MCIDAS STARD7-AS1 ZNF408 TM2D2 SCAND1 KCNC4 PIGU ZNF7 FAHD2A TCF3 DMAC2 CYP27B1 ESF1 ZNF574 ASIC3 MAP2K7 HCG18 WDHD1
UBE2L3 PRXL2A SCD ZNF384 TBC1D17 ABHD8 WDR19 POLR3H SNORD37 MTCL3 CDKN2C CDHR2 UFD1 CDR2L NR2C2AP LMAN2L ZNF678 ZNF346 ENTPD1-AS1 SNHG20 CNPY4 PTRH2 SF3B3 TMEM151A HNRNPD
SNHG10 BORCS8-MEF2B EFNB3 LOC100506472 MAPK8IP1

Low expression (284):
TSC2, NUDCD3, POLR2J4, GIN1, RALA, ABHD15, PEX11B, TP53I13, KDSR, PPIA, HERPUD2, ALDH16A1, CEP20, NT5C3B, PSMA2, UBE2W, SPATA31H1, GPAM, TMEM62, C7orf25, EHHADH-AS1, NT5C3A, ATF6, PARP6, LSM5,
SNHG15, BTG1, UBE2D4, SMG1P3, H2AZ2, IL10RB, RP9, CNTD1, DIS3L2, ISG20, USE1, MALSU1, PIH1D1, PAQR8, CBX3, CASP8, TRAF3IP2, LMBRD1, ZSCAN16, TMEM35B, NSMCE1, TRIM56, VPS4B, COA1, RHOT1,
PLCXD1, TVP23A, F12, PIGX, SLC2A1, ZNRF2, MBLAC2, RNASEL, SLC41A3, ALDH6A1, FAM174A, RBM23, BECN1, RABL3, DHTKD1, TAX1BP1, SP140L, ARMCX3-AS1, TMEM161B, TRIM38, JMJD8, APOBEC3F, SP140, PURB, LINC00957,
TMEM106B, BBOF1, LOC283693, RASA4CP, ENOX2, RNF135, MYO1G, BZW2, URGCP, LOC653739, IGBP1, HIBADH, BDH1, DBNL, ZNF649, HINT1, SEPTIN7, BCAT2, DUSP10, RAB14, HSD17B8, EXOC1, ZSCAN12, DAP, DNAJB9,
URGCP-MRPS24, TCEAL8, CYP2U1, MYO18A, SH3TC1, RGS3, PSMD10, MREG, ULBP1, ZNF432, MRPS24, CCDC50, CREB3L4, SDCCAG8, CP, MICAL2, IL15, UBL4A, ZNF774, GYS1, APOBEC3D, XRCC4, ZNF512, MIR630, PLCB2,
SEC22A, SLC25A45, COQ5, NDUFA7, TRIM78P, OGDH, SH3BP2, PSME1, TOMM7, LRFN4, PIGA, RP2, TRANK1, TMEM167A, MGST2, RBMX2, SLC25A46, NBR1, FGGY, PSMG2, ZNF812P, DNAJC3, BBS5, CATSPER2P1, CTH,
SEC24D, DKFZP586I1420, ARMCX3, TCIRG1, PUS3, TMEM106A, C5orf22, TRIM6-TRIM34, LOC100508782, MPZL3, KIFAP3, C6orf62, UCP2, UBE2A, STING1, TMEM8B, MAP2K1, SATL1, UBXN4, VASH2, ADIRF, KLHL7, MRPL32, LDLRAD1, MAST4,
GCC2, TRIM34, STX8, MAP3K13, ZNF761, APOOL, PTPN18, B4GALT4, BCKDHA, KCNJ5-AS1, PAQR3, GSTP1, MAGT1, SAMD12, RNF113A, S100A11, MIAT, STARD3NL, GADD45A, RAD9B, MORF4L2, TIGD2, LITATS1, ZBTB6, ARSK,
XBP1, NT5C1B-RDH14, SLC30A5, TCHP, C18orf32, KRT10, CCDC127, CCNH, CHD1, NIPAL3, CRADD, NLRX1, AUH, BET1, LOC100293044, CETN3, PGK1, POC5, RPL37, RABGGTB, MBD2, SEPTIN7P2, TAGLN2, LASP1NB, FKTN,
PIGB, TNIP1, FASTKD3, OSER1, ZNF350, RHCE, LYSMD3, DTWD1, TMSB4X, MAP6D1, CHMP1B, APOL6, SMS, AGAP11, TXNIP, AIMP1, EDF1, KBTBD2, ARHGEF37, GPCPD1, TRIM5, MCTS1, SLC33A1, ADIRF-AS1, MORN3,
F8, CCDC126, ERAP1, YKT6, TLR1, MED30, CASP4, CATIP, SLC5A2, ANKRA2, TYW2, NMRAL1, ERMARD, TMEM205, MSRB2, LAMTOR2, SLC2A5, CUL9, SKIC3, PRAF2, AHRR, GBP3, TRA2A, LIMK2, TAPBPL,
RFESD, ZDHHC12, NUDT19, RUSF1, ATG4A, SEL1L, IER3IP1, WDR70, SP100
